GOBP_REGULATION_OF_PLATELET_DERIVED_GROWTH_FACTOR_RECEPTOR_BETA_SIGNALING_PATHWAY
Mus musculus, MSigDB 2026.2.Mm, GO biological process

regulation of platelet-derived growth factor receptor-beta signaling pathway

Exact source: GO:2000586

Members (8):
Src, Myocd, Ptpn2, Lox, Glrx, Hip1r, Hip1, Lrp1
